# TBC1D30

Organism: Homo sapiens
Source: miEAA, miRTarBase mature

microRNAs (3):
hsa-miR-6845-3p hsa-miR-6856-3p hsa-miR-98-5p
